Death domain
Homo sapiens, Harmonizome dataset InterPro Predicted Protein Domain Annotations

Link: https://www.ebi.ac.uk/interpro/entry/IPR000488
Set type: protein domain
Association: protein-protein domain associations by sequence similarity to domain signatures
Measurement: association by computational motif search

Genes (35):
- ANK1 (ankyrin 1)
- ANK2 (ankyrin 2)
- ANK3 (ankyrin 3)
- ANKDD1A (ankyrin repeat and death domain containing 1A)
- ANKDD1B (ankyrin repeat and death domain containing 1B)
- CRADD (CARD and death domain containing adaptor protein)
- DAPK1 (death associated protein kinase 1)
- DTHD1 (death domain containing 1)
- EDAR (ectodysplasin A receptor)
- EDARADD (EDAR associated via death domain)
- FADD (Fas associated via death domain)
- FAS (Fas cell surface death receptor)
- IRAK1 (interleukin 1 receptor associated kinase 1)
- IRAK2 (interleukin 1 receptor associated kinase 2)
- IRAK3 (interleukin 1 receptor associated kinase 3)
- LRRD1 (leucine rich repeats and death domain containing 1)
- MYD88 (MYD88 innate immune signal transduction adaptor)
- NFKB1 (nuclear factor kappa B subunit 1)
- NFKB2 (nuclear factor kappa B subunit 2)
- NGFR (nerve growth factor receptor)
- PIDD1 (p53-induced death domain protein 1)
- RIPK1 (receptor interacting serine/threonine kinase 1)
- THOC1 (THO complex subunit 1)
- TNFRSF10A (TNF receptor superfamily member 10a)
- TNFRSF10B (TNF receptor superfamily member 10b)
- TNFRSF11B (TNF receptor superfamily member 11b)
- TNFRSF1A (TNF receptor superfamily member 1A)
- TNFRSF21 (TNF receptor superfamily member 21)
- TNFRSF25 (TNF receptor superfamily member 25)
- TRADD (TNFRSF1A associated via death domain)
- UNC5A (unc-5 netrin receptor A)
- UNC5B (unc-5 netrin receptor B)
- UNC5C (unc-5 netrin receptor C)
- UNC5CL (unc-5 family C-terminal like)
- UNC5D (unc-5 netrin receptor D)
